SAP30 (Sin3A associated protein 30)
Homo sapiens, ChIP-Atlas target genes

Method: ChIP-seq peaks within 1 kb of the transcription start site, averaged over public experiments; at most 1,000 genes are listed

Genes ranked by mean peak score (1000):
NPAS4, QTRT1, UTP20, UTP25, IQGAP3, VARS1, EXO1, FBXO5, MTFR2, DHX37, SHCBP1, RRP12, UNG, NOL6, SCFD2, CKAP2L, SGO1, KLHL18, KIF9, CCNA2, TRMT1, AURKB, RAD51, BIRC5, CRNKL1,
CFAP61, ESCO2, RRM2, CCDC86, NOL8, CENPP, KAT2B, GRWD1, EBNA1BP2, CFAP57, FBXW9, RUMY3, NEK2, CCNB1, USP2, CDC6, FANCI, EXOSC5, BCKDHA, XKR7, KIF18B, URB2, TAF5L, TRMT61A, FANCD2,
DPH1, GPATCH4, CDC25A, WDR4, XRCC2, WDR74, SRGAP2B, RUMY4, NUF2, CDK7, NCLN, MOK, RBM19, NME1-NME2, NME1, RNF166, CTU2, HTR5A, TRIP13, BRD9, URB1, PRCP, DDIAS, GCDH, MCM10,
KIF20A, BRD8, NOP16, HIGD2A, SRGAP2C, RUMY2, NEIL3, WDR46, PFDN6, COMMD9, SRGAP2, RUMY1, PIGU, PUM3, SLC12A9, SUPV3L1, KICS2, MATCAP2, ANLN, METTL1, EEF1AKMT3, CEP55, UFD1, CDC45, TFB2M,
CNST, DNA2, TAF13, CDK1, SUMF1, SLX1B, SLX1A, BOLA2B, BOLA2, LSG1, KNL1, DLGAP5, DNAAF8, ANKS3, TRAPPC6A, BLOC1S3, GTF3C4, DDX31, CFAP299, IPO4, KIF15, KIAA1143, LZTFL1, MTRNR2L8, KIFC1,
HMGB1, STIL, TTC27, LTV1, TICRR, NLE1, DPH2, QSOX2, DDX49, COPE, BOLA2-SMG1P6, TMEM186, PMM2, RAD54L, ACOX3, WASHC2C, PUS1, HSPA9, SMYD5, DNAH7, MIS18A, NOL7, TADA2B, CFAP184, TROAP,
CEP43, MTRNR2L2, BLM, SRM, RRS1, DIAPH3, DEPDC1, WDR62, THAP8, CPEB4, SYS1, PPP1R13L, POLR1G, RRP15, PGBD5, ZNF688, PBK, FDX2, RRP9, PARP3, POC1A, PNO1, PMS2, AIMP2, POC5,
RABL2B, TTF2, VRK1, ZFPL1, CDCA5, CEP128, HCFC2, GLT8D2, CYB561D1, RPP40, HSF1, BOP1, NAT10, KIF2C, CLSPN, ANAPC7, NUP214, TIMM44, MRM1, NUDT15, WIPI1, ECSIT, PAK1IP1, C6orf52, SCRT1,
TCF19, CCHCR1, UTP23, COG7, ATP6V0D1, ACTR6, G6PC3, VPS33A, NUP35, NUDT2, KIF24, PPIL2, UBXN11, CCNB2, YIF1A, DHX33, GAR1, CCT2, NEU1, POLQ, METTL3, PWP1, TMEM150A, ANKHD1-EIF4EBP3, ANKHD1,
TRAIP, BUB1B, NET1, PSME3, AGFG2, TMED5, CCDC18, DUS3L, DNAJC6, DSCC1, FRAT2, UTP15, ANKRA2, TIAL1, ULK4, DCAF4, AUNIP, NCAPH, PARG, DZIP3, CIP2A, C16orf46, AP3D1, NPM1, DYNC2I1,
AXDND1, HROB, POLR1B, TOMM40, SMC2, HM13, FAF1, RAD18, MND1, KPNA2, TOR1A, INTS7, DTL, ASF1B, PDSS1, MRTO4, EMC1, SFXN2, MON1A, ARL3, TIGD5, EEF1D, PPIL1, C6orf89, AEN,
GPATCH3, L1CAM, FARSB, ZNF331, TTK, MAPK8IP2, SGO2, RNF40, IFT172, CFAP119, UBE2C, MCOLN1, ODF2, PLK4, ZSWIM9, LIG1, WASHC2A, OGDH, THADA, RECQL4, LRRC14, UTP4, DERPC, CHTF8, HSP90AB1,
ARHGAP11A-SCG5, ARHGAP11A, PPAN-P2RY11, PPAN, INO80, PNPT1, SKA3, PRPF38A, ORC1, MRPL57, LARS2, BRCA1, UBA52, ZNF202, SLF1, KIAA0825, MYBL2, WIZ, GTSE1, CDC20, EPHA10, RABL2A, GTF2H3, EIF2B1, C1orf174,
HASPIN, FBXW8, WDR77, ATP5PB, SUGP2, SLC25A16, ARMC6, RPSA, E2F1, CHUK, MRPL27, EME1, VPS35, CYB5R4, ADAT1, SPEF1, CXXC1, CDKN2D, RABEPK, LEMD2, ZGRF1, LARP7, ZNG1E, ATP5MC1, DAXX,
UBN2, INPP5K, SASS6, SAR1B, CCDC15, ZNF530, ZAR1L, BRCA2, MAD2L1, MARS2, TFRC, FPGS, POLL, DPCD, ADPRS, LIAT1, RIOK1, CAGE1, EDC3, RAD51AP1, FERRY3, EEF1E1, DNAAF11, ATAD2, SLC7A5,
DDX19A, TEDC1, NOCT, MATR3, POU2F1, CDC37, PIMREG, DUT, SLC39A11, PBRM1, GNL3, SLC39A6, NEURL2, CTSA, RSU1, TPH2, CENPW, EEF1A1, PCOTH, MIPEP, DYRK1B, TWNK, MRPL43, DYNC2I2, DIMT1,
NEMP1, TSEN54, CASKIN2, DYNLL1, FBXO48, DYNLRB2, APLF, YEATS4, ZNG1C, FAM222A, PPRC1, IARS1, TOP1, SHQ1, ADK, TOM1L2, DRC3, UBFD1, EARS2, ATR, FAM174A, SMIM5, NBPF1, EIF2B3, ZNF484,
NOL10, MAK16, ZFYVE1, CLUH, SGTB, NLN, HSPH1, GNL2, CAD, MAN2B2, SPC25, TCTN2, RPUSD4, SIRAL1, UGGT1, EEF1AKMT4-ECE2, EEF1AKMT4, ALG3, POLR3D, RNASEH2A, EEF2KMT, PHOSPHO2, CFAP210, ZPR1, MRPS18B,
SLC25A38, MSH3, DHFR, SPNS1, MDN1, DDX21, CENPH, SPATA4, CCDC146, HJURP, SPC24, NDUFAF6, CCNE2, PPA1, TRMT6, MCM8, INKA2, EXOC2, DDX20, TAF5, TTC16, PTRH1, PARPBP, NUP37, BCAS3,
PPIH, SLC35A3, MRPL4, DHODH, NAGK, GFM1, UBIAD1, MCM7, AP4M1, IMP4, VMA22, TRIP12, FBXO36, TMEM120B, E2F8, ZNHIT6, IREB2, USP20, C9orf78, FAM161B, COQ6, CELSR3, WFDC3, DNTTIP1, NOM1,
ZSWIM8, PFAS, HAUS7, SYNJ1, LRGUK, POMZP3, PCNA, MZF1, TRUB2, COQ4, ZNF783, RBKS, BABAM2, VPS50, HEPACAM2, SLC25A26, STAM2, MKI67, ZNF696, IQSEC3, NCAPG, YARS1, S100PBP, NOB1, KIF14,
TTLL11, POLR2J3, LYRM4, FARS2, DCLRE1B, AP4B1, MXD3, SLC25A20, LIG3, TIMM23, CCDC124, AP5Z1, ASPM, FAM161A, TOP1MT, RFC3, NT5DC3, MTHFD1L, MFSD1, PIGW, MYO19, CCDC150, FANCE, BUB1, SRD5A1,
UBL5, HSDL1, DNAAF1, C11orf97, PACRGL, GTPBP10, AARSD1, LRPPRC, SH3BGR, LCA5L, MICAL2, LOC101928764, CDC25C, CEP15, FASTKD4, ING5, FBXO32, RRP8, ILK, PLK1, GATB, DISP2, SKIC8, ZNF497, THOC3,
TSPAN4, POLR2L, ZNF324B, FBXL13, ARMC10, ZNF333, DDX39A, CFAP43, PC, LRP2BP, ANKRD37, SHC1, CSTF1, CKS1B, AURKA, ZNF649, NRAS, ITPA, GMNN, NXF1, TMEM129, TACC3, KTI12, ACVR1, SPRYD4,
NAA25, CD320, TIMM10, NARS2, SNRPD2, QPCTL, VPS26B, NCAPD3, MARCHF4, RTTN, AP3M1, CDK5RAP1, MRPS2, PIERCE1, ZBED11, PDCD11, MRE11, ATP5MK, ANKRD49, SIRT3, PSMD13, ATP6V1H, QTGAL, CCNG2, RBM6,
OIP5, NUSAP1, GPN1, CCDC121, CRKL, TPX2, CENPE, MARCHF8, SACK1D, GBF1, NAGPA, ZBTB9, NUDCD2, HMMR, ZMAT3, POLR1E, LRRC59, FAAP24, CEP89, RTKN2, GDAP1, POLR1F, WDR43, HK2, CKMT1B,
TMEM71, TMEM175, PHF20L1, GAK, DBF4B, SMTN, ZNF408, ARHGAP1, SLC35H1, PISD, CENPF, SKA1, TFIP11, PIGK, SLC38A7, RAD54B, PRMT2, XPO5, TONSL, POLH, CTU1, KIF11, CFAP298-TCP10L, CFAP298, HEATR1,
CDC14B, ATAD5, ZNF92, ZNF593, C1orf232, ZNF778, COMMD6, MTR, ZNF888, WDHD1, SOCS4, ASB8, UCHL3, ZWINT, RHEBL1, TTF1, PPP1R16A, E2F3, C1QBP, ESPL1, UROD, HECTD3, DEPTOR, TSEN2, VPS11,
PPAT, PAICS, CNOT4, COX10, CCDC90B, INO80B, CENPS-CORT, CENPS, ZNG1F, TRIAP1, CARS1, USP54, IFT56, ZBTB49, LYAR, ENDOV, ALG1, TMEM231, PDZD11, MTO1, KIF4A, ZZEF1, GOSR2, CYB5D2, KDM2A,
MPHOSPH10, MCEE, ZWILCH, RPL4, SCRIB, LSM5, ZDHHC24, NUFIP1, GPALPP1, ACTN3, RPF2, CKMT1A, NOLC1, WDR81, SRFBP1, GPAM, FANK1, BBS5, KCTD9, CEP295, CDCA2, RUVBL1, MYBL1, ANAPC1, SDAD1,
RXYLT1, PPM1F, PRPF18, DHCR7, SEC14L1, RRP1, ANAPC5, TASP1, SHPK, EIF4EBP1, CTNS, SNAPC5, HSPBP1, NDUFAF4, KLHL32, FIS1, SMARCC1, RPUSD1, CHTF18, PDIA4, PES1, PPID, PHB1, RIMOC1, PRMT1,
CFDP1, NOMO3, ABCF1, NTMT1, TRMT5, SLC38A6, RNASEH1, RCCD1, CDCA8, AIRIM, DNAJA3, GTPBP4, TNFRSF21, TCTN3, PYCR3, TMEM18, SUV39H1, CEP162, MECR, PTRHD1, CENPO, KNOP1, NTAQ1, PHB2, NEUROD4,
DDX10, TSNAXIP1, RANBP10, TTC4, CCNB1IP1, THNSL1, KIF23, PSMG4, NOMO2, TOLLIP, BSN, CFAP144, ZNF324, ZNF239, VAC14, IQCH, C5orf34, AAGAB, SPCS1, KLHL24, IFT57, GLT8D1, WDR3, LARP4, HEATR5B,
GPATCH11, GDAP2, SKIC2, NELFE, MTCH2, USP31, RPS6KA5, DGLUCY, BZW2, ANKMY2, XPO6, YKT6, IQUB, MRPS15, GLE1, CNPY3, TK1, MMUT, CENPQ, FAM185A, SLBP, DNAJC25-GNG10, DNAJC25, BBS12, SLC30A5,
CFAP410, SMC6, NECAP1, GEN1, DDX50, CREB3L2, CENPM, SMC4, IFT80, PPP2R5B, RMI2, DPH5, WDR55, NUDT1, MRM2, EIF3CL, EIF3C, MAX, ZNF675, ING2, DSN1, SCAP, AP3S1, RPS29, LRR1,
CHLSN, C19orf48P, ATG14, TIMM9, TFAM, KIAA0586, RCC1, BICDL1, ATIC, ADCK1, SEC24A, RNF214, PCSK7, SARS1, ZSCAN2, INIP, IPO7, NOPCHAP1, ANKRD42, TPRA1, MED20, DRC9, BYSL, DHX34, FITM2,
FBXL3, MPC1, BLOC1S1, SAP30, HEATR3, NUB1, FLAD1, SLC37A2, PRKCSH, NIFK, ODAD3, COQ2, CALCOCO1, ZNF124, USP36, RPUSD2, H3C15, H3C14, RPL35A, HEXA, ZNF714, RPS5, ZNF430, RNF114, RBM34,
SETD4, TCOF1, MAK, CPLX2, PDCD2, SND1, MYBBP1A, GDI2, ATP6V0E1, MAT2A, FANCM, DPP3, BIN3, FBXO17, BNIP1, HBP1, ATP6V1C1, NDUFB3, HYCC2, SRPRB, SNRNP70, MIER1, DNAI4, GMCL1, TOMM5,
CRY2, ZNF76, PDXDC1, HGH1, BOLA3, USP30, RTF1, OSGEP, APEX1, LSS, PPP1R21, DCXR, STX12, MED11, PRMT3, RIOX2, RBM28, NOMO1, C8orf76, HMGB2, UTP6, RACGAP1, GGH, TAF4B, POLD3,
TOMM40L, PSMD14, NCBP2AS2, NCBP2, STOML1, PAQR4, SUV39H2, NME2, SSBP2, NANS, GADD45GIP1, WDR27, EIF4E, C6orf120, ZFP91, BRIX1, RELB, TSPAN19, MBD6, LRRIQ1, UBE2G2, WRN, SCAMP3, PURG, MICU1
